# negative regulation of autophagosome assembly (GO:1902902)

Organism: Rattus norvegicus
Source: miEAA, GO Annotations indirect mature

microRNAs (1):
rno-miR-30a-5p
